Relations of Homo sapiens MAPKAPK2 in curated interaction databases, through Pathway Commons

MAPKAPK2 interacts with AATF (IntAct) [PMID 22909821]; ACIN1 (BioGRID) [PMID 33961781]; ACY1 (BioGRID) [PMID 35831314]; AGO2 (BioGRID) [PMID 18476811]; AKT1 (IntAct/BioGRID/HPRD) [PMID 11042204, 17510053, 25241761]; ALOX5 (IntAct/BioGRID/HPRD) [PMID 10779545, 11844797, 24860872]; ARPC5 (BIND/BioGRID/HPRD) [PMID 12829704]; ATF1 (BioGRID) [PMID 11335727]; BAG2 (HPRD) [PMID 15271996]; BCAR1 (BioGRID) [PMID 33001583]; BCL2L1 (BioGRID) [PMID 22617334]; BECN1 (BioGRID) [PMID 25693418]; BMI1 (IntAct) [PMID 19369945]; BPNT1 (BioGRID) [PMID 35831314]; BRD9 (BioGRID) [PMID 33961781]; C1orf35 (BioGRID) [PMID 33961781]; CDC25A (IntAct) [PMID 17292828]; CDC25B (BIND/BioGRID) [PMID 15629715]; CDK11B (BioGRID) [PMID 33961781]; CDK12 (BioGRID) [PMID 33961781]; CEP131 (BioGRID) [PMID 26616734]; CHMP4B (BioGRID) [PMID 31586073]; CHMP4C (BioGRID) [PMID 31586073]; CIR1 (BioGRID) [PMID 33961781]; CIT (BioGRID) [PMID 31586073].
MAPKAPK2 interacts with COPS5 (IntAct/BioGRID) [PMID 21145461]; CPSF4 (BioGRID) [PMID 33961781]; CREB1 (HPRD) [PMID 8887554]; CSNK2B (BioGRID) [PMID 21675959]; CUL3 (IntAct/BioGRID) [PMID 21145461]; DDRGK1 (BioGRID) [PMID 32807901]; DDX21 (BioGRID) [PMID 33961781]; DDX46 (BioGRID) [PMID 33961781]; DDX5 (BioGRID) [PMID 23482664]; DEFA6 (BioGRID) [PMID 36736316]; DES (BioGRID) [PMID 15094067]; DHX8 (BioGRID) [PMID 33961781]; DIDO1 (BioGRID) [PMID 33961781]; DNAJB1 (BioGRID) [PMID 35831314]; ECHDC1 (BioGRID) [PMID 35831314]; EEF2K (HPRD) [PMID 12171600]; ELAVL1 (BioGRID) [PMID 19322201]; ESR1 (IntAct/BioGRID) [PMID 21182205]; ESR2 (BioGRID) [PMID 29509190]; ETV1 (BioGRID/HPRD) [PMID 11551945]; GBP1 (BioGRID) [PMID 35831314]; HDGFL2 (BioGRID) [PMID 33961781]; HIBADH (BioGRID) [PMID 35831314]; HNRNPA0 (BIND/BioGRID/HPRD) [PMID 12456657]; HNRNPL (BioGRID) [PMID 28611215].
MAPKAPK2 interacts with HSF1 (IntAct/BioGRID/HPRD) [PMID 16278218]; HSP90AA1 (HPRD) [PMID 16278218]; HSPA1A (BioGRID) [PMID 30021884]; HSPA1B (IntAct/BioGRID) [PMID 30021884]; HSPA7 (BioGRID) [PMID 30021884]; HSPB1 (BIND/IntAct/BioGRID/HPRD) [PMID 7799959, 8774846, 8995385, 10383393, 10978313, 11042204 and 14 more]; INS (BioGRID) [PMID 32457219]; KIF23 (BioGRID) [PMID 31586073]; LAMA2 (BioGRID) [PMID 12582162]; LIMK1 (IntAct/BioGRID) [PMID 16456544]; LSP1 (BioGRID/HPRD) [PMID 8995217]; LYAR (IntAct) [PMID 17353931]; MAGI1 (BioGRID) [PMID 33961781]; MAP2K6 (BioGRID) [PMID 17255097]; MAPK1 (BioGRID) [PMID 8995385, 12861023, 15094067, 21675959]; MAPK11 (IntAct/BioGRID) [PMID 11551945, 23602568, 33961781, 35271311]; MAPK14 (IntAct/BioGRID/HPRD) [PMID 8846784, 10581204, 10922375, 11042204, 17255097, 17395714 and 14 more]; MAPK3 (BioGRID) [PMID 14499342, 21675959]; MAPKAPK3 (IntAct/BioGRID) [PMID 32707033, 33961781]; MAPKAPK5 (BioGRID) [PMID 21675959]; MDM2 (BIND/BioGRID) [PMID 15688025, 34272277]; MOV10 (BioGRID) [PMID 22658674]; MTHFD2 (BioGRID) [PMID 33961781]; MTHFD2L (BioGRID) [PMID 33961781]; NXF1 (BioGRID) [PMID 22658674].
MAPKAPK2 interacts with PABPC1 (BioGRID) [PMID 12565831]; PARN (BioGRID) [PMID 20932473]; PAXBP1 (BioGRID) [PMID 33961781]; PDLIM7 (BioGRID) [PMID 35831314]; PGAM1 (BioGRID) [PMID 35831314]; PHC2 (BioGRID/HPRD) [PMID 15094067, 21675959]; PHF3 (BioGRID) [PMID 33961781]; PIAS2 (BioGRID) [PMID 23202365]; PINX1 (IntAct) [PMID 17353931]; PKM (IntAct) [PMID 24606918]; PLK1 (BioGRID) [PMID 18695677]; PPP1R10 (BioGRID) [PMID 33961781]; PRKN (BioGRID) [PMID 35256949, 35509820]; PRNP (BioGRID) [PMID 36543142]; PRP4K (BioGRID) [PMID 33961781]; PRPF40A (BioGRID) [PMID 33961781]; PRRC2A (BioGRID) [PMID 33961781]; PRRC2C (BioGRID) [PMID 33961781]; QKI (BioGRID) [PMID 33961781]; RBBP6 (BioGRID) [PMID 33961781]; RBM43 (BioGRID) [PMID 33961781]; RCSD1 (BioGRID) [PMID 15850461]; RFC1 (BioGRID) [PMID 33961781]; RSRC2 (BioGRID) [PMID 33961781]; S100A1 (IntAct) [PMID 31837246].
MAPKAPK2 interacts with S100A2 (IntAct) [PMID 31837246]; S100B (IntAct) [PMID 31837246]; S100P (IntAct) [PMID 31837246]; SAFB (BioGRID) [PMID 33961781]; SCAF11 (BioGRID) [PMID 33961781]; SFSWAP (BioGRID) [PMID 33961781]; SHC1 (BioGRID/HPRD) [PMID 15094067]; SIRT1 (BioGRID) [PMID 33961781]; SLTM (BioGRID) [PMID 33961781]; SMNDC1 (IntAct) [PMID 17353931]; SPATS2 (BioGRID) [PMID 33961781]; SREK1 (BioGRID) [PMID 33961781]; SRF (HPRD) [PMID 10753652]; STAT3 (IntAct/BioGRID) [PMID 25814554]; SUGP2 (BioGRID) [PMID 33961781]; TCF3 (BioGRID/HPRD) [PMID 10781029]; TES (BioGRID) [PMID 35831314]; TH (HPRD) [PMID 6150037]; THAP12 (BioGRID) [PMID 20484669]; TOP3B (BioGRID) [PMID 35748872]; TRIM28 (BioGRID) [PMID 23740979]; TRIM29 (BioGRID) [PMID 24469230]; TSC2 (HPRD) [PMID 12582162]; TTPAL (BioGRID) [PMID 33961781]; UBE2J1 (BioGRID) [PMID 24020373].
MAPKAPK2 interacts with UTP14A (BioGRID) [PMID 33961781]; WASF1 (BioGRID) [PMID 12829704]; WBP11 (BioGRID) [PMID 33961781]; WDR33 (BioGRID) [PMID 33961781]; XPO1 (BioGRID) [PMID 26673895]; YLPM1 (BioGRID) [PMID 33961781]; YWHAZ (BIND/BioGRID/HPRD) [PMID 12861023]; ZC3H4 (BioGRID) [PMID 33961781]; ZFC3H1 (BioGRID) [PMID 33961781]; ZFP36 (BioGRID/HPRD) [PMID 14688255, 18326031]; ZFP36L1 (BioGRID) [PMID 17030608, 18326031]; ZNF638 (BioGRID) [PMID 33961781].